Organism: Drosophila melanogaster
Source: FlyEnrichr library GO Biological Process GeneRIF
Set type: genes linked to the term through PubMed papers that mention both

Genes (16):
arm bowl dac Dll HtrA2 kirre lbe Pfas Prat Rho1 salm sns Sp1 Ubx vg wg

Gene list: leg disc development (GO:0035218)
